Organism: Danio rerio
Source: Gene Ontology annotations
Aspect: biological process
Evidence codes: IBA biological aspect of ancestor; IEA electronic annotation

Genes annotated directly (4):
- man1a1 (mannosidase, alpha, class 1A, member 1): involved in, IEA
- man1a2 (mannosidase, alpha, class 1A, member 2): involved in, IEA
- oga (O-GlcNAcase): involved in, IBA
- si:dkey-183c6.8 (si:dkey-183c6.8): involved in, IBA

Further genes annotated to more specific terms (183):
alg10 alg11 alg2 alg6 alg9 alk b3galnt2 b3galt10.2 b3galt1a b3galt4 b3gat1a b3gat3 b3gnt2a b3gnt2b b3gnt2l b3gnt3.1 b3gnt3.2 b3gnt3.3 b3gnt5a b3gnt5b b3gnt9 b4galt2 b4galt3 b4galt4 b4galt5
b4galt7 b4gat1 c1galt1a c1galt1c1 cant1b chpf2 chpfa chpfb chst1 chst10 chst11 chst12a chst12b.3 chst12b.4 chst12b.5 chst13 chst14 chst3a chst7 cog4 crppa csgalnact1a csgalnact2 ddost dpm3
dsela edem1 edem2 edem3 engase entpd5a ext1a ext1b ext1c ext2 extl3 fam20b fbxo44.1 fcsk ft1 ft2 fut7 fut8a fut8b fut9b.1 fut9b.2 fut9b.3 fut9b.5 fut9b.6 galnt1
galnt10 galnt11 galnt12 galnt13 galnt14 galnt16 galnt17 galnt18b galnt2 galnt3 galnt7 galnt8a.1 galnt8b.1 galnt8b.2 galnt9 galntl6 ganaba ganabb ganc glceb gmppb gnptab gnsb gusb gxylt1a
gxylt1b hs2st1b hs3st1 hs3st1l1 hs6st1a hs6st1b hs6st2 hs6st3a hs6st3b im:7160088 large1 large2 magt1 man2a1 man2a2 mgat1a mgat1b mgat4b nccrp1 ndst1a ndst1b ndst2a ngly1 nus1 ogt.2
ost4 ostc pmm1 pofut1 pofut3 pofut4 poglut2 pomgnt1 pomgnt2 pomk pomt1 pomt2 prkcsh pxylp1 rft1 rpn2 rxylt1 sgsh si:ch1073-440p11.2 si:ch211-282j22.3 si:ch73-91k6.2 si:dkey-160o24.3 si:dkey-175m17.6 si:dkey-199f5.8 srd5a3
st3gal1 st3gal1l st3gal2 st3gal3a st3gal3b st6gal1 st6gal2a st6galnac st6galnac1.1 st6galnac2 st6galnac5a st6galnac5b st6galnac6 st8sia1 st8sia5 st8sia6 st8sia7.1 st8sia7.2 stt3b sulf2a sulf2b tmtc1 tmtc3 tmtc4 trappc11
uggt1 uggt2 uxs1 xxylt1 xylt2 zgc:101663 zgc:92907 zmp:0000001132

GO term: glycoprotein metabolic process
The chemical reactions and pathways involving glycoproteins, a protein that contains covalently bound glycose (i.e. monosaccharide) residues; the glycose occurs most commonly as oligosaccharide or fairly small polysaccharide but occasionally as monosaccharide.
Identifier: GO:0009100
Synonyms: glycoprotein metabolism
Parent terms: is a protein metabolic process; is a carbohydrate derivative metabolic process
Child terms with annotated genes: proteoglycan metabolic process (49); glycoprotein catabolic process (10); protein deglycosylation (4); glycoprotein biosynthetic process (167)
